# CD4+ T cell, Skin

Organism: Mus musculus
Source: CellMarker 2.0
Tissue: Skin
Condition: normal

Marker genes (1):
- Cd247 (CD247 antigen): experiment (PMID 33732257)

Cell Ontology: CL:0000624
Papers: Rapid Induction of Pulmonary Inflammation, Autoimmune Gene Expression, and Ectopic Lymphoid Neogenesis Following Acute Silica Exposure in Lupus-Prone Mice. Frontiers in immunology 2021 (PMID 33732257)
